Organism: Gallus gallus
Source: miEAA, miRBase Seed family mature

microRNAs (1):
- gga-miR-12283-3p

microRNA set: CUUCUCU
